Organism: Drosophila melanogaster
Source: Alliance of Genome Resources disease annotations
Evidence codes: IEA electronic annotation

Associated genes (1):
- Smox (Smad on X): implicated via orthology, IEA based on SMAD2 (Hsa)

Disease: Loeys-Dietz syndrome 6
A Loeys-Dietz syndrome characterized by aortic/arterial aneurysm and dissection in association with connective tissue findings that has material basis in heterozygous mutation in the SMAD2 gene (601366) on chromosome 18q21.
Identifier: DOID:0060964
Synonyms: LDS6
Parent terms: is a Loeys-Dietz syndrome
